C2orf76 (Homo sapiens): relations recorded in curated interaction databases

C2orf76 interacts with LANCL1 (BioGRID) [PMID 35831314]; MEOX2 (BioGRID) [PMID 32296183]; PTGR3 (BioGRID) [PMID 35831314]; RBP7 (BioGRID) [PMID 35831314]; TNIP2 (BioGRID) [PMID 27609421].